Gene set: GOBP_REGULATION_OF_CELLULAR_RESPONSE_TO_OXIDATIVE_STRESS
Species: Mus musculus
Database: MSigDB 2026.2.Mm, GO biological process
Description: regulation of cellular response to oxidative stress
Exact source: GO:1900407

Members (34):
- Reg3b (regenerating islet-derived 3 beta)
- Fads2 (fatty acid desaturase 2)
- Fbln5 (fibulin 5)
- Atox1 (antioxidant 1 copper chaperone)
- Aifm2 (apoptosis-inducing factor, mitochondrion-associated 2)
- Tldc2 (TBC/LysM associated domain containing 2)
- Prkn (parkin RBR E3 ubiquitin protein ligase)
- Tbc1d24 (TBC1 domain family, member 24)
- Abcd1 (ATP-binding cassette, sub-family D member 1)
- Mt2 (metallothionein 2)
- Hdac6 (histone deacetylase 6)
- Alox5 (arachidonate 5-lipoxygenase)
- Pink1 (PTEN induced putative kinase 1)
- Meak7 (MTOR associated protein, eak-7 homolog)
- Nfe2l2 (nuclear factor, erythroid derived 2, like 2)
- Mt1 (metallothionein 1)
- Met (met proto-oncogene, receptor tyrosine kinase)
- Slc7a11 (solute carrier family 7 (cationic amino acid transporter, y+ system), member 11)
- Mapkap1 (mitogen-activated protein kinase associated protein 1)
- Hspb1 (heat shock protein family B (small) member 1)
- Tsc1 (TSC complex subunit 1)
- Gch1 (GTP cyclohydrolase 1)
- Fut8 (fucosyltransferase 8)
- Slc25a14 (solute carrier family 25 (mitochondrial carrier, brain), member 14)
- Trpm2 (transient receptor potential cation channel, subfamily M, member 2)
- Cd36 (CD36 molecule)
- Ncoa7 (nuclear receptor coactivator 7)
- Scly (selenocysteine lyase)
- Atp7a (ATPase, copper transporting, alpha polypeptide)
- Dhfr (dihydrofolate reductase)
- Oxr1 (oxidation resistance 1)
- Rnf146 (ring finger protein 146)
- Pnpla8 (patatin-like phospholipase domain containing 8)
- Adcyap1r1 (adenylate cyclase activating polypeptide 1 receptor 1)
